# protein kinase C signaling

Organism: Canis lupus familiaris
Source: Gene Ontology annotations
Aspect: biological process
Evidence codes: IEA electronic annotation

A series of reactions, mediated by the intracellular serine/threonine kinase protein kinase C, which occurs as a result of a single trigger reaction or compound.

Genes annotated directly (3):
- FLOT1 (flotillin 1): involved in, IEA
- PRKCB (protein kinase C beta): involved in, IEA
- PRKCD (protein kinase C delta): involved in, IEA

Identifier: GO:0070528
Synonyms: PKC signal transduction; protein kinase C signal transduction
Parent terms: is a intracellular signal transduction
